Organism: Homo sapiens
Source: Enrichr library lncHUB lncRNA Co-Expression
Set type: genes whose expression correlates most with the named gene across public RNA-seq samples
Resource: https://amp.pharm.mssm.edu/lnchub/

Genes (100):
- TYW5 (tRNA-yW synthesizing protein 5)
- PBOV1 (prostate and breast cancer overexpressed 1)
- CCDC7 (coiled-coil domain containing 7)
- BIRC6 (baculoviral IAP repeat containing 6)
- CCNT2 (cyclin T2)
- ZNF518A (zinc finger protein 518A)
- GJA9 (gap junction protein alpha 9)
- ZNF678 (zinc finger protein 678)
- ATL2 (atlastin GTPase 2)
- LCLAT1 (lysocardiolipin acyltransferase 1)
- SHPRH (SNF2 histone linker PHD RING helicase)
- GJB7 (gap junction protein beta 7)
- GOLGA6L9 (golgin A6 family like 9)
- SFT2D2 (SFT2 domain containing 2)
- MAP3K2 (mitogen-activated protein kinase kinase kinase 2)
- YIPF4 (Yip1 domain family member 4)
- TAS2R4 (taste 2 receptor member 4)
- TBL1XR1 (TBL1X/Y related 1)
- ZNF507 (zinc finger protein 507)
- WDR74 (WD repeat domain 74)
- ACAP2 (ArfGAP with coiled-coil, ankyrin repeat and PH domains 2)
- ZNF644 (zinc finger protein 644)
- MBD5 (methyl-CpG binding domain protein 5)
- ETAA1 (ETAA1 activator of ATR kinase)
- FSIP2 (fibrous sheath interacting protein 2)
- TBC1D32 (TBC1 domain family member 32)
- ZNF451 (zinc finger protein 451)
- DGKH (diacylglycerol kinase eta)
- ZNF280C (zinc finger protein 280C)
- KCNMB3 (potassium calcium-activated channel subfamily M regulatory beta subunit 3)
- MOB1A (MOB kinase activator 1A)
- PUS7L (pseudouridine synthase 7 like)
- SPAST (spastin)
- PKN2 (protein kinase N2)
- TAS2R30 (taste 2 receptor member 30)
- LCOR (ligand dependent nuclear receptor corepressor)
- ALG10 (ALG10 alpha-1,2-glucosyltransferase)
- PUM2 (pumilio RNA binding family member 2)
- U2SURP (U2 snRNP associated SURP domain containing)
- REL (REL proto-oncogene, NF-kB subunit)
- SLC30A6 (solute carrier family 30 member 6)
- PAPOLG (poly(A) polymerase gamma)
- ARL13A (ARF like GTPase 13A)
- INTU (inturned planar cell polarity protein)
- CBY2 (chibby family member 2)
- POU5F2 (POU domain class 5, transcription factor 2)
- GMCL1 (germ cell-less 1, spermatogenesis associated)
- NUFIP2 (nuclear FMR1 interacting protein 2)
- UBN2 (ubinuclein 2)
- ANKRD61 (ankyrin repeat domain 61)
- ERCC6 (ERCC excision repair 6, chromatin remodeling factor)
- ATAD2B (ATPase family AAA domain containing 2B)
- ZNF26 (zinc finger protein 26)
- ALMS1 (ALMS1 centrosome and basal body associated protein)
- LIN7C (lin-7 cell polarity scaffold C)
- INO80D (INO80 complex subunit D)
- ANKAR (ankyrin and armadillo repeat containing)
- ADAM20 (ADAM metallopeptidase domain 20)
- NF1 (neurofibromin 1)
- GDAP2 (ganglioside induced differentiation associated protein 2)
- ZNF484 (zinc finger protein 484)
- TAS2R13 (taste 2 receptor member 13)
- TIA1 (TIA1 cytotoxic granule associated RNA binding protein)
- THUMPD2 (THUMP domain 2 tRNA and snRNA guanosine methyltransferase)
- ZNF91 (zinc finger protein 91)
- PPP4R3B (protein phosphatase 4 regulatory subunit 3B)
- NIPBL (NIPBL cohesin loading factor)
- USP45 (ubiquitin specific peptidase 45)
- SLC44A5 (solute carrier family 44 member 5)
- RBM12B (RNA binding motif protein 12B)
- PUS10 (pseudouridine synthase 10)
- ADAM17 (ADAM metallopeptidase domain 17)
- ZC3H6 (zinc finger CCCH-type containing 6)
- PLEKHA3 (pleckstrin homology domain containing A3)
- OCLM
- MAP4K3 (mitogen-activated protein kinase kinase kinase kinase 3)
- PEX13 (peroxisomal biogenesis factor 13)
- RASA2 (RAS p21 protein activator 2)
- ZMYM1 (zinc finger MYM-type containing 1)
- KRABD5 (KRAB domain containing 5)
- RO60 (Ro60, Y RNA binding protein)
- ZDHHC21 (zDHHC palmitoyltransferase 21)
- WDPCP (WD repeat containing planar cell polarity effector)
- REV1 (REV1 DNA directed polymerase)
- ZNF891 (zinc finger protein 891)
- PHC3 (polyhomeotic homolog 3)
- DCAF17 (DDB1 and CUL4 associated factor 17)
- RBM41 (RNA binding motif protein 41)
- TAF1B (TATA-box binding protein associated factor, RNA polymerase I subunit B)
- TVP23C (trans-golgi network vesicle protein 23 homolog C)
- NT5C1B (5'-nucleotidase, cytosolic IB)
- SP3 (Sp3 transcription factor)
- CLHC1 (clathrin heavy chain linker domain containing 1)
- USP34 (ubiquitin specific peptidase 34)
- XPO1 (exportin 1)
- NHLRC2 (NHL repeat containing 2)
- RC3H1 (ring finger and CCCH-type domains 1)
- CPLANE1 (ciliogenesis and planar polarity effector complex subunit 1)
- SPICE1 (spindle and centriole associated protein 1)
- BRAF (B-Raf proto-oncogene, serine/threonine kinase)

Gene list: LINC01376
